Organism: Homo sapiens
Source: Enrichr library PFOCR Pathways 2023
Set type: genes read from a pathway figure of a published paper
Resource: https://pfocr.wikipathways.org/

Genes (10):
PDK2 GPD1 GAPDH PCK1 FASN MOGAT2 DGAT2 DCT PKLR GAPDH-PS15

Gene set: PMC3141076 F6
Study: PMC3141076
